# USP1

Organism: Homo sapiens
Source: miEAA, NPInter mature

microRNAs (17):
- hsa-miR-100-5p
- hsa-miR-1225-3p
- hsa-miR-1228-3p
- hsa-miR-143-3p
- hsa-miR-15b-3p
- hsa-miR-19a-3p
- hsa-miR-216b-5p
- hsa-miR-298
- hsa-miR-3171
- hsa-miR-342-3p
- hsa-miR-377-3p
- hsa-miR-493-3p
- hsa-miR-506-3p
- hsa-miR-517-5p
- hsa-miR-517b-3p
- hsa-miR-517c-3p
- hsa-miR-589-3p
